GO0015355 secondary active monocarboxylate transmembrane transporter activity
Mus musculus, miEAA, miRWalk GO mature

microRNAs (5):
- mmu-miR-124-3p
- mmu-miR-26a-5p
- mmu-mir-29a
- mmu-miR-29b-3p
- mmu-miR-29c-3p
